TG(18:0/20:2n6/o-18:0)
Homo sapiens, Harmonizome dataset HMDB Metabolites of Enzymes

Link: http://www.hmdb.ca/metabolites/HMDB45153
Set type: metabolite
Association: protein-metabolite associations by manual literature curation
Measurement: association by literature curation

Genes (34):
PNPLA4, APOA1, P4HB, MTTP, CETP, PNLIP, LPL, CES1, LIPG, PNPLA3, MGLL, LIPF, PNLIPRP1, PNLIPRP2, MOGAT2, SLC27A1, PLB1, MOGAT1, APOA5, CPT1B, CPT1A, CEL, LIPA, APOE, LIPC,
APOB, LIPE, APOC3, APOA4, CD36, MOGAT3, CPT2, DGAT2, DGAT1
